UDP-N-acetylglucosamine biosynthetic process
Homo sapiens, Harmonizome dataset GO Biological Process Annotations 2025

The chemical reactions and pathways resulting in the formation of UDP-N-acetylglucosamine, a substance composed of N-acetylglucosamine, a common structural unit of oligosaccharides, in glycosidic linkage with uridine diphosphate. (Gene Ontology, GO_0006048)

Link: http://amigo.geneontology.org/amigo/term/GO:0006048
Set type: biological process
Association: gene-biological process associations from curated gene annotations
Measurement: association by literature curation

Genes (9):
- AMDHD2 (amidohydrolase domain containing 2)
- GFPT1 (glutamine--fructose-6-phosphate transaminase 1)
- GFPT2 (glutamine--fructose-6-phosphate transaminase 2)
- GNPDA1 (glucosamine-6-phosphate deaminase 1)
- GNPDA2 (glucosamine-6-phosphate deaminase 2)
- NAGK (N-acetylglucosamine kinase)
- PGM3 (phosphoglucomutase 3)
- UAP1 (UDP-N-acetylglucosamine pyrophosphorylase 1)
- UAP1L1 (UDP-N-acetylglucosamine pyrophosphorylase 1 like 1)
